Organism: Arabidopsis thaliana
Source: Gene Ontology annotations
Aspect: biological process
Evidence codes: IBA biological aspect of ancestor; IDA direct assay

Genes annotated directly (1):
- RNL (RNAligase): involved in, IDA PMID:23515942; IBA

GO term: RNA repair
Any process that results in the repair of damaged RNA.
Identifier: GO:0042245
Parent terms: is a RNA metabolic process
